indometacin pharmacodynamics pathway
Rattus norvegicus, Rat Genome Database Pathway Ontology annotations

The pathway of indometacin-target interaction and of the biochemical or physiological responses to drug. Indometacin is an inhibitor of cyclooxygenase enzymes and commonly used to reduce fever, pain and swelling in a wide range of conditions. Genetic variations can cause differences in the response of the organism to the drug.

Identifier: PW:0002315
Parent terms: is a indometacin drug pathway
Evidence codes: ISO sequence orthology

Genes annotated directly: ISO from SMPDB (28):
Ptgis, Pla2g4b, Cyp2j4, Ggt1, Alox5, Alox15b, Cyp2e1, Alox12b, Alox12, Pla2g2a, Lta4h, Alox15, Ltc4s, Gpx1, Ptges, Ephx2, Cyp2u1, Ptgds, Prxl2b, Cyp2c79, Cyp2b3, Cbr1, Akr1c3, Tbxas1, Cyp4f6,
Ptgs2, Cyp4f18, Ptgs1
